Organism: Danio rerio
Source: Gene Ontology annotations
Aspect: biological process
Evidence codes: IBA biological aspect of ancestor; IEA electronic annotation

Genes annotated directly (2):
- ccnb1l (cyclin B1, like): involved in, IEA
- cks2 (CDC28 protein kinase regulatory subunit 2): involved in, IBA

Further genes annotated to more specific terms (36):
- anapc1 (anaphase promoting complex subunit 1)
- anapc2 (anaphase promoting complex subunit 2)
- brsk2b (BR serine/threonine kinase 2b)
- cacul1 (CDK2 associated cullin domain 1)
- ccna1 (cyclin A1)
- ccnd1 (cyclin D1)
- ccne1 (cyclin E1)
- ccnf (cyclin F)
- ccni2 (cyclin I family, member 2)
- ccnjl (cyclin J like)
- ccnp (cyclin P)
- cdc25b (cell division cycle 25B)
- cdc25d (cell division cycle 25 homolog d)
- cdk10 (cyclin dependent kinase 10)
- cdk14 (cyclin dependent kinase 14)
- cdk6 (cyclin dependent kinase 6)
- chmp2a (charged multivesicular body protein 2A)
- chmp4ba (charged multivesicular body protein 4Ba)
- chmp7 (charged multivesicular body protein 7)
- clasp2 (cytoplasmic linker associated protein 2)
- ensaa (endosulfine alpha a)
- fbxl15 (F-box and leucine rich repeat protein 15)
- fbxo43 (F-box protein 43)
- gpr132a (G protein-coupled receptor 132a)
- gpr132b (G protein-coupled receptor 132b)
- kdm8 (lysine demethylase 8)
- lats2 (large tumor suppressor kinase 2)
- mastl (microtubule associated serine/threonine kinase-like)
- meis1b (Meis homeobox 1 b)
- phf8 (PHD finger protein 8)
- ppp2r2d (protein phosphatase 2, regulatory subunit B, delta)
- skp2 (S-phase kinase-associated protein 2, E3 ubiquitin protein ligase)
- spast (spastin)
- ticrr (TopBP1-interacting, checkpoint, and replication regulator)
- ube2s (ubiquitin-conjugating enzyme E2S)
- usp37 (ubiquitin specific peptidase 37)

GO term: mitotic cell cycle phase transition
The cell cycle process by which a cell commits to entering the next mitotic cell cycle phase.
Identifier: GO:0044772
Parent terms: is a cell cycle phase transition; is a mitotic cell cycle process
Child terms with annotated genes: G1/S transition of mitotic cell cycle (16); G2/M transition of mitotic cell cycle (11); metaphase/anaphase transition of mitotic cell cycle (2); exit from mitosis (7)
